Transcription factor: Zfp64 (zinc finger protein 64)
Species: Mus musculus
Database: DoRothEA, low-confidence levels D and E
Confidence scale: A (highest, curated) to E (lowest, predicted from motifs or co-expression)

Confidence E, positive mode of regulation (736):
1110059E24Rik, 1700003E16Rik, 2610028H24Rik, 6430571L13Rik, Aacs, Aars1, Aars2, Aasdh, Aass, Abcb8, Abcc10, Abhd10, Acad10, Acad12, Acbd5, Acot13, Acot4, Adck2, Afg1l, Aga, Aggf1, Agpat1, Agps, Ajuba, Akip1,
Alad, Aldh3a2, Alg1, Alg12, Alg8, Alkbh4, Alkbh8, Amacr, Amot, Ankmy2, Ankrd16, Ankrd50, Anxa4, Ap1s1, Ap3m1, Ap5s1, Areg, Arid1a, Arid5a, Arl6ip5, Armc7, Armcx6, Armh3, Arpc1a, Arsk,
Arv1, Asb8, Ash2l, Asxl2, Atf6b, Atf7ip, Atg4c, Atg5, Atg7, Atl1, Atp13a3, Atp23, Atpsckmt, Atxn10, Atxn7l3b, B4gat1, Baz1b, Bcar3, Bcl2l13, Bcl9, Bhlhb9, Bicral, Blmh, Bloc1s5, Borcs6,
Bpnt1, Brca1, Brcc3, Brd3os, Brf2, Bri3bp, Bscl2, Btbd10, Btd, Btg3, Btrc, C1galt1c1, Cacybp, Calm3, Cant1, Cask, Casp6, Cbr1, Ccdc102a, Ccdc112, Ccdc127, Ccdc134, Ccdc142, Ccdc34, Ccdc51,
Ccdc8, Ccdc89, Ccdc90b, Ccdc97, Cd200r1, Cd200r2, Cd200r3, Cd200r4, Cdc23, Cdca4, Cdk5, Cdk6, Cdpf1, Cep19, Cep41, Cep43, Cep78, Cep89, Cetn3, Cfap20, Chd1, Chid1, Chmp7, Chrnb1, Chst14,
Chtf8, Cinp, Ckap2, Ckap5, Clstn1, Cmbl, Cnnm2, Cnot10, Cnpy4, Coa6, Cog4, Cog6, Coil, Commd8, Commd9, Copg2, Cops7a, Cox10, Cplane2, Cpox, Cpped1, Cpsf4, Cramp1, Crispld2, Crnkl1,
Crot, Csnk1g1, Csnk2a1, Ctcf, Ctr9, Cul2, Cx3cr1, Cyb561a3, Cyp39a1, Dalrd3, Dcaf7, Dck, Dclre1a, Dclre1b, Dcph1, Dcps, Dctd, Dctn1, Dctn5, Dctpp1, Denr, Det1, Dffa, Dhfr, Dis3l,
Disp1, Dnaaf5, Dnajc13, Dnajc28, Dnmt3a, Dolk, Dolpp1, Dpagt1, Dpy30, Drosha, Dscc1, Dtwd2, Dtymk, Dusp18, Dusp19, Ears2, Echs1, Efcab11, Efl1, Ehd1, Ehhadh, Ehmt2, Ell2, Elp3, Elp4,
Elp6, Emc1, Eny2, Epb41l1, Ephb3, Eprs1, Eral1, Ercc2, Ercc4, Eri2, Erlin2, Ermp1, Erp29, Eva1c, Exd2, Exoc2, Exoc4, Exoc7, Extl2, Faap24, Fadd, Fahd1, Fam117a, Fam161b, Fam217b,
Fam220a, Fam50b, Fancf, Fars2, Fbxl14, Fbxl19, Fdxacb1, Fech, Fermt1, Fig4, Fignl1, Fitm2, Fkbp3, Fntb, Focad, Foxred2, Fundc1, Fut10, Fut8, Fzd2, Gal3st4, Galk2, Galm, Gatb, Gba1,
Gdpd1, Gdpgp1, Gemin6, Get3, Gfm2, Gin1, Gins3, Glce, Gle1, Glod4, Gnpda1, Golph3l, Gpn1, Gpr3, Gpx8, Gtf2e1, Gtf2i, Hacd3, Harbi1, Hdhd2, Heatr6, Hectd3, Henmt1, Hfe, Hgh1,
Hibch, Hirip3, Hltf, Hpf1, Hsdl1, Hspa1l, Hvcn1, Iars2, Icmt, Idh1, Ifih1, Ifit2, Ift70a1, Ift70a2, Ift70b, Ikbke, Il18r1, Incenp, Inip, Ints2, Ints7, Ints9, Irak3, Isca2, Itfg2,
Jkamp, Jkampl, Kat14, Kbtbd6, Kbtbd7, Kctd1, Kdm1b, Kdm4a, Kdm8, Keap1, Khk, Kif13a, Kif3c, Kifap3, Klhl12, Klhl7, Knop1, Ky, Larp4, Lars2, Ldah, Ldlrap1, Leo1, Llgl1, Lman2l,
Lrrc20, Lrrc45, Lrrc61, Lrrc8d, Lsm2, Ly6g5b, Lyrm7, Lyset, Lysmd1, Lzic, Mad1l1, Maged1, Magee1, Maneal, Maz, Mblac2, Meak7, Med11, Med20, Med7, Megf8, Mesd, Metap1, Mettl13, Mettl25,
Mettl6, Mfap1a, Mfap1b, Mfsd11, Mief2, Mkks, Mmachc, Mpi, Mppe1, Mrm2, Mrpl1, Mrpl11, Mrpl18, Mrpl19, Mrpl32, Mrpl35, Mrpl44, Mrpl45, Mrpl48, Mrpl49, Mrpl58, Mrps11, Mrps18b, Mrps27, Mrps33,
Mrps9, Msh2, Mta3, Mtbp, Mterf1a, Mterf1b, Mtnap1, Mtres1, Mvb12b, Mvk, Nabp2, Naif1, Napepld, Nbas, Ncapd2, Ndn, Ndrg3, Ndufb3, Necap2, Nek11, Nelfcd, Neo1, Nfix, Nfyc, Nhlrc1,
Nid2, Nif3l1, Nipal3, Nipsnap1, Nlrx1, Nme6, Nmi, Nmnat1, Nmt1, Nmt2, Nop58, Nsd1, Nsl1, Nthl1, Ntpcr, Nudcd3, Nup37, Nup62, Nvl, Nynrin, Ogfod2, Orc5, Osgepl1, Otub2, P2rx7,
P3h4, Pafah2, Pank1, Papss1, Parg, Parp1, Parp4, Pars2, Patz1, Pcna, Pcyox1, Pdcl, Pde6d, Pdss2, Pdzd11, Pecr, Pex12, Phaf1, Phax, Phb1, Phc2, Phf14, Pierce2, Pigc, Pigm,
Pigo, Pigu, Pigv, Pik3r4, Pip4k2b, Pip4k2c, Pja1, Pnma8a, Polh, Polr2g, Polr3b, Polr3k, Pop4, Pop7, Ppic, Ppid, Ppp1r3d, Ppp2r5d, Ppp5c, Prdx4, Prep, Prim1, Prim2, Prmt2, Prmt6,
Prr12, Prrc1, Prune1, Prxl2b, Psen2, Psmd10, Psme4, Psph, Psrc1, Ptcd2, Pter, Ptpa, Pudp, Pus7l, Pxmp4, Pygo2, Qdpr, Qng1, Rab3gap1, Rab8a, Rabep2, Rabif, Rad51d, Rag1, Rala,
Rarg, Rbfa, Rbl1, Rbm44, Rbm4b, Rcbtb2, Rcc1l, Rccd1, Rcor2, Retreg2, Rexo4, Rfc5, Ric8a, Rinl, Rita1, Rmnd1, Rnaseh2a, Rnasel, Rnf167, Rnf20, Rnf214, Rnf26, Rnf34, Rpa1, Rpa3,
Rpap1, Rprd2, Rpusd3, Rsph3a, Rsph3b, Rtn3, Rtn4r, Rufy1, Ruvbl1, Rwdd2b, Sac3d1, Sae1, Sall2, Samm50, Saysd1, Scfd2, Scrn3, Sdhaf3, Sdhaf4, Sema4f, Senp8, Sgo2a, Sgo2b, Shld1, Sipa1l3,
Sirt4, Ska2, Skp2, Slc19a2, Slc25a11, Slc25a40, Slc29a3, Slc35a5, Slc35b2, Slc39a9, Slc46a1, Slc67a2, Slc7a2, Slco4a1, Slf2, Slx4, Smarcal1, Smarcb1, Smc2, Smim3, Smim30, Smug1, Snrnp35, Snrpa1, Snrpc,
Snrpd3, Snupn, Snx12, Snx18, Sord, Sp1, Spdye4a, Spdye4b, Spr, Srd5a1, Srd5a3, Srp68, Ssna1, Ssx2ip, Stmp1, Stoml1, Stpg1, Strip1, Stt3a, Sucla2, Sufu, Sugp1, Sumf1, Tab1, Tada3,
Taf5, Taf6, Taok3, Tars2, Tbc1d13, Tbc1d14, Tbc1d31, Tbc1d5, Tbc1d8, Tbc1d9b, Tceanc2, Tcf19, Tctn3, Tdrd7, Tdrkh, Tex261, Tex264, Tfb1m, Tfcp2, Tfdp1, Thap1, Thap11, Them6, Thnsl1, Thtpa,
Timm23, Timmdc1, Tirap, Tlr3, Tlr5, Tm7sf3, Tmem101, Tmem106c, Tmem109, Tmem14a, Tmem17, Tmem177, Tmem185a, Tmem186, Tmem19, Tmem203, Tmem218, Tmem223, Tmem229b, Tmem242, Tmem25, Tmem250, Tmem254, Tmem39b, Tmem69,
Tmem79, Tnpo3, Tonsl, Tor1a, Tor1b, Tpgs2, Tram1l1, Trappc1, Tril, Trim21, Trim32, Trim35, Trim68, Trmt1l, Trmt2b, Trp53, Trub1, Tspyl2, Tssk6, Ttc5, Ttc9c, Tti1, Tti2, Ttll1, Tysnd1,
Ube2l3, Ube2l6, Ube4b, Ubl4a, Ubqln2, Ubtf, Umps, Unc119, Ung, Usp18, Usp19, Usp5, Utp25, Uxs1, Vac14, Vangl1, Vcf1, Vill, Vipas39, Vps25, Vps26b, Vps33a, Vps35, Vps35l, Vps37d,
Vps50, Vps52, Vps72, Vta1, Wipf2, Wrap53, Xkr8, Xpo7, Xylt2, Yars2, Yipf2, Zbtb12, Zbtb14, Zbtb22, Zc3h4, Zfp174, Zfp213, Zfp319, Zfp341, Zfp407, Zfp488, Zfp526, Zfp618, Zfp623, Zfp661,
Zfp668, Zfp786, Zfpl1, Zfyve1, Zkscan3, Zkscan4, Zmat5, Zmym3, Zswim3, Zswim9, Zw10
